Transcription factor: CXXC4 (CXXC finger protein 4) (part 1 of 3)
Species: Homo sapiens
Database: TFLink, small- and large-scale evidence

Targets (9807):
STOML2, EPB41L4B, SHQ1, FSTL5, HYAL3, DLG2, TIMM10B, TBC1D22B, KCNT1, MICOS10, TRIT1, ZNF551, EMD, WDR81, ATP6V1D, SLC25A39, PHKA1, RCE1, NEBL, TNFAIP8, SLC29A1, CCNG2, TOP2B, C8orf88, FDPS,
SIM1, TBX1, ANKZF1, SUN1, FRMD3, PRPF38B, ACACA, WDR82, IGF1R, C1orf53, ENDOV, TPP1, TMEM126B, SNAPC4, CDC7, NDEL1, CARMIL2, RELL1, TBC1D16, TTC7A, MAT2B, MARF1, MTF2, PCGF6, RSPRY1,
SMAD7, EMC4, CCDC126, MCMBP, BUB1, IQGAP3, ZNF461, EEF1AKMT4-ECE2, ACTR1A, RNF2, ZNF613, NGFR, PIGBOS1, HBEGF, GNAI2, ZNF490, ANKS1A, FLOT2, NDFIP1, IL5, SEH1L, MICU1, SLC35B2, LAMA1, MOK,
CATSPERG, SYPL2, LSM2, ARL3, RRM2, CA2, EPC1, TTC1, ZC3H14, MRPL12, RPL7A, ZNF239, NTHL1, ORMDL2, UBAC1, LYPLA1, ARIH1, C22orf46P, AKAP11, ARMC9, RAP1GAP, RAB33B, HSPB1, TAFA2, GCHFR,
ALDH1B1, GCNT1, CBX2, ZBTB1, KPNA2, CCDC71L, RNFT2, C9orf85, ZNF655, NKTR, LIG1, CIB1, PCGF5, RABGAP1, MED12L, USP6NL, ARHGEF39, SRP19, CETN2, EDEM2, VCL, ATXN2L, C2orf69, COA5, ZBTB6,
OTUD7B, PYURF, MAMSTR, GK5, ZNF699, KIF2A, MYO1E, SRCAP, RIGI, KNOP1, BAG1, GRM8, HEATR5A, NRL, RETREG2, RGP1, PCSK5, ALG2, ABCF3, LRRC42, DDX21, SUMO3, RNF217, TMEM64, SLC25A14,
TSACC, UBTD1, SLC17A7, SLC16A11, TEAD3, CRY1, SEPTIN11, TLCD3B, ATP9B, ZNF684, PNPT1, AKAP3, KIFC1, DST, RASL11A, HTATSF1, SPTBN1, TAF10, DEPP1, PIK3AP1, RUNDC3B, ETAA1, ECI1, MED17, GNS,
FOXD1, BMI1, CCDC194, AP4E1, GLCCI1, SOCS5, PAXBP1, ERICH6, FOXP1, CLTA, IQSEC1, DRG1, ZZZ3, PLEKHF1, GNAZ, NME1, ENO1, STAG3, ATP5F1C, SETD4, EEF1A1, ACTR3, TRIM11, TMSB10, RPS6KA5,
NEK5, KLC2, SLC12A6, NFKB1, CPEB4, FOXB1, SLC12A1, IRF2BP2, SPR, SMG1, EP400, POPDC1, GCN1, C5orf15, PFN4, METTL13, FOXO1, CWC22, CDK5R1, FLCN, ARHGAP26, KHNYN, SEPTIN7, COMT, KLHDC10,
KIF16B, ZNF24, GTF3C4, GZF1, MTREX, TMEM117, GRHPR, SEMA4F, BATF3, SHOX2, EIF4A2, SHPK, MXI1, MYADM, QSOX1, FBXO3, LNX1, IDH3A, LYSMD3, MAPK14, PUF60, RALGAPB, EPRS1, PLRG1, TTC9C,
TRAPPC10, SOCS1, SIAH2, FGFR1, ARMH1, TOE1, KDM6B, INHBB, IQGAP2, ZNF565, BROX, ANP32E, CLASP1, PSMG3, DOT1L, SRSF1, KCNJ5, FANCE, PEX3, FKBP4, C19orf25, BRAF, R3HDM2, TBC1D7, IARS1,
YIPF1, NLE1, PDX1, NFXL1, PDIK1L, BARD1, ANKRD17, FBXL19, CHCHD6, GNG5, SLC12A7, ZFPL1, PSMD11, MNX1, PAK1, POLR3H, NCBP1, MGRN1, ZNF609, CYP20A1, SLC7A7, WNT2B, CA14, MRPS25, RBM45,
IRF2, NDUFAF5, DCP1A, PDE8A, PINLYP, RCL1, CCDC171, LRP1, CAB39, PTGES3L, FANCG, CD151, PSMD7, IP6K2, PIGO, PPP1R3F, HSD17B10, PPFIA3, OAZ2, PRAF2, SLC66A1, CHRAC1, EEF2K, ZNF383, ZCCHC10,
TRMT6, ZNF689, BBS2, GVQW3, NHS, DENND4B, BMP8A, SDHAF2, G6PD, TGFBR1, TOMM20, KIF1A, C1orf159, ZNF608, STOX2, EEPD1, ZNF605, CACYBP, RTN2, CHKA, C8orf33, FBL, PRKAG2, COA1, PIM1,
HASPIN, MCM3, TMEM258, DMRTA2, TSPYL2, PITPNM1, ZNF555, NOCT, ALG1, SLC22A4, AATF, ZNF417, FAM241A, CCDC86, SLC8A3, RRP1, ST8SIA6, PDLIM1, HAT1, FAM76B, XRCC3, TIPARP, ATP8B3, PURA, PPP1R15B,
SUMO1, KATNA1, HES6, WDR37, LRRC63, PRDX5, DZIP3, RPL5, NPHP3, OMA1, TAF5L, CAPG, ACYP1, PANK2, GLYR1, UNC5C, ZNF35, IPO9, RTTN, PLD3, ARL6IP5, SLC25A10, ZNF138, TMEM170A, ALAD,
MCM6, CPNE1, MEMO1, SCAF1, PRDM11, ZBTB35, CREB1, SDK1, KCTD16, CEBPD, COG1, MTCP1, LSM6, TECPR1, TMC7, TADA2B, PHYH, PIGM, HOXA13, SNRPC, TRAK1, EIF4A1, ERCC8, EIF3I, TIGAR,
PAGR1, SON, SOWAHA, ORC3, VANGL2, PIN1, CDCA3, RTL6, TCF4, MYO6, ZNF34, ABRAXAS2, SRP68, EP400P1, CRPPA, PRRC2B, SEC22B, MTG1, ADRA2A, DNAAF3, CSNK1G3, ECE1, FCHO1, DCP2, TASP1,
PIK3R3, ATP6V0A2, EGLN2, ZNF230, LOC102724159, ERCC6, ASB1, SNAP29, C2CD4C, PRNP, COASY, GMCL1, KCNF1, UNC13B, NIPA1, SLC25A19, NUS1, FAM20B, ZNF879, ARHGEF28, GATB, ZNF184, GLB1L, EIF2D, RAB10,
SMAD2, DSTN, SDHAF3, DHCR24, FBXO34, LACTB2, TPRN, DGCR6L, SEMA3C, MED28, ABCF1, TAF1C, ZMAT1, HSPA13, STX11, GNL2, PER3, MDM2, SCAMP2, POP1, MID1IP1, FBXL7, VEGFA, ING3, CIPC,
KCND3, SH3RF2, ZNF487, HEG1, CARNMT1, SUSD6, MRPL39, MDH1B, NIPAL3, HDHD3, NRN1, XPOT, RNGTT, CHPT1, FAR1, SCAF4, AKT2, PLS1, PRP4K, CFAP96, MED11, PLPP3, ZNF26, LMNA, RCOR2,
TERF1, AMOTL1, IBA57, ESRP2, CLPSL2, ZBTB10, ELOC, ANAPC15, RAP2A, ZFP90, LRRC1, MPI, RPA2, ZNF547, WDR43, CTU2, RETREG3, ZGRF1, RHBDD1, SORT1, TRMT11, BIRC5, HECTD4, TCF12, GTF2E2,
PIGF, IQCC, EARS2, MDM4, INAFM1, CNP, SHISA3, METTL25, TREX1, IRGQ, SLCO4C1, WDR89, IMPA2, RPS21, CLP1, APOLD1, POLR1H, ALDH2, OTULIN, GTPBP2, PHF5A, FAM131C, C5orf22, PLEKHG2, STAC2,
RNF139, KIF3B, ATRN, HOXC13, MDGA2, PMM2, USHBP1, MYCBP2, TMEM165, SLC31A1, IRF2BPL, NUDCD3, BAP18, FBXO21, PANX1, RIOK2, TAF1, ETF1, TRAF7, NEGR1, LACTB, ZNF207, MAN2A1, HHAT, FAM185A,
ENTREP3, SCFD2, ISM1, PLXNA2, MDC1, RPL11, DCTPP1, ATP6V1E1, LIN37, OSBPL9, TMEM106C, FITM2, C17orf113, SPG7, STMN1, COLGALT1, MAD1L1, SRSF9, PTRH2, BYSL, PSPC1, SELENOW, RPLP2, ADAM22, ZNF7,
ST8SIA4, PTS, JAK1, ATG3, DPYSL5, LTN1, RASA1, HOXD1, C11orf98, SYT7, RIT1, ANXA4, CSNK1G1, DLD, SOWAHD, LRRCC1, AHI1, PDCD5, UBA3, GNA11, UBE2J2, SCD5, HABP4, RPL41, EED,
CLPX, RACGAP1, EFNA3, DAAM2, MRC2, ETFA, NFYC, FOXN4, PARP3, DDHD2, SH2B3, ME2, BCKDHA, KICS2, ENO4, PCBP4, IFT88, ST3GAL2, PRSS50, UMPS, ADNP, HMG20A, RSU1, CCDC6, RPGR,
CISH, SNAI1, CLEC16A, NOL8, TMEM127, VLDLR, SYCP2, ART5, FAM199X, GLIPR1L2, CRLF3, NTAN1, ING2, FAM89B, SWT1, YME1L1, SLC45A4, TBCD, INTS10, TFRC, GPC2, PRR11, KLHL36, XPO6, GPT2,
GLIS1, FUNDC2, MAN1A1, LRFN2, MAPK8IP3, RHBDF2, WNT11, AKAP1, LPIN3, SOX5, AP5Z1, SLAIN1, MAP4K3, PRR14, ZFAT, CFAP97D1, JOSD2, LRRC8E, CHD1L, KAZALD1, DNAJC28, CCSAP, KCNH6, TTC39B, ADGB,
HID1, LRR1, PRDX3, LASP1, EYA3, AARD, PCBD2, FSIP2, SETD2, FBXL8, FASTKD2, NDUFAF6, RPA1, DGUOK, CYB5D1, ZNF837, JOSD1, TIMM10, TNFAIP1, EFCAB11, TMEM116, VAPB, LYNX1, NOP56, NUCKS1,
PLEKHH2, CALCOCO2, CCDC43, SLC22A23, PNRC1, NUCB1, PDF, COL23A1, SSH2, ATP6V1G2-DDX39B, AMN1, ACBD6, XKR9, DNAL4, ATP6V1C1, RSL24D1, BMS1, DCAF8, MYBL2, ACE, KAT5, RNF24, OPA1, RTCA, ANKRD34A,
DOCK1, THAP11, HACD2, FAM227A, EIF3M, NIP7, DSP, LYPLAL1, FIG4, TIGD6, GREB1L, ZNF23, BORCS5, RBM15, NADK2, RNF227, PIP4K2C, LRCH4, KCNAB2, ZBTB18, THAP4, BAZ2A, GAB1, ACBD5, ITPKC,
SYP, CDC34, SLC25A12, LSG1, ORMDL3, HSF2BP, HMX1, MRPL55, COL4A1, EIF2B3, UBE2J1, LDHA, FLT3LG, TMEM214, PARL, PPDPF, ZNF692, TCP1, CYB5D2, TRAPPC3, C16orf46, PARP4, BMPER, CDPF1, TMEM200C,
TMEM161A, MGAT4A, SNRNP27, PYCR2, COCH, TDP1, SMC2, TOMM34, TNFSF9, PIM2, TCOF1, MRPL22, ABL1, GEMIN8, CKAP2L, IFT54, RPL7L1, CKLF-CMTM1, THUMPD3, CDC20, PDE4D, NDUFS3, MRPL4, DCTN4, ARID5A,
HMGCS1, RAN, CHAMP1, NECTIN1, MARK2, SYT6, SLC2A11, CD59, PHACTR2, H4C1, TRIM25, RALGPS1, CD274, DHRS13, PPM1H, PLCXD1, GASK1A, RPAP1, CCDC91, CHTOP, GCA, FAM124A, COPS7B, FAM229B, SLC25A40,
NDUFV3, RNF40, SORCS1, RIMOC1, C6orf89, RBMX2, WDR11, ANKRD16, ARPIN-AP3S2, HAUS1, NPPC, CCDC71, SACS, SESN1, LTV1, HERC3, MOB1A, ACVR1B, MCM8, HOXD12, MEF2D, TMEM69, MTPN, PARN, TDP2,
FAM53C, NUBP2, BSDC1, UBAP2L, LRRC4, CNNM2, ITPR2, MAPDA, SNRPE, RAB8B, MKI67, KAT14, LYPLA2, ASPSCR1, ZNF200, ZSWIM7, GSTM2, CPSF1, SEL1L2, SPINT2, CKS1B, SRSF11, IRF2BP1, ZFP64, HIF1A,
TRPM4, AP4B1, SLC17A9, PGBD1, CPSF6, C7orf57, ENC1, POFUT4, KIFBP, PPM1B, SMIM30, BNIP1, PPP1R3D, RNF32, ALDH16A1, ECI2, FRAT2, FHIP1A, ILF3, METTL14, MCOLN1, ZNF70, ZBTB20, XPNPEP1, CDK10,
NEDD4L, NEURL1B, PARPBP, P4HA3, POLDIP3, TIMM9, ZBTB5, ECD, DAP, C19orf47, CAST, ANKRD27, PCOLCE2, PAIP2, EFNB2, DNASE1, ACTR3B, PDE7A, COG6, FSAF1, SLC25A42, SDHC, DEGS1, GDI1, HIKESHI,
DIP2A, MAB21L2, DPYSL4, ATP5IF1, DPH5, TTBK1, POP4, BRD3OS, PIAS4, TRMU, MOSPD3, PPT1, SRPX, RAB5IF, GTF3C6, USP48, RTF2, TAOK2, CCNB2, UNC13A, TMEM87B, DARS1, SMG6, LONP1, ZNF579,
ITGA2, TBC1D10B, CBFA2T2, MYRIP, SMIM8, TMEM135, RPA3, GLIPR1L1, APLF, PREP, PRKACA, RNF44, TIPIN, TMEM184C, RTN4IP1, TMEM107, ZSCAN10, CFAP61, GABARAP, PDZD7, CYREN, ISL2, MEPCE, DGKE, PTPN9,
ELAC2, TMEM52, TTLL12, RBM15B, ZNF594, STOML1, ASXL2, FAM161B, LPCAT1, ZFYVE21, SRP9, KIAA0232, CFAP418, GRPEL1, TXLNB, RUNDC1, ZNF302, OARD1, RTCB, PI4K2B, ARHGAP1, DHX8, UBE2B, GALNT4, MED26,
FUT4, CEP104, PHC2, LRRC47, CHCHD4, TM7SF2, BBLN, TSR2, HEY2, TBX6, CENPX, PPP2R5A, PDE3A, OTUB1, ARL8A, PGM2L1, SH3D19, NOC2L, PPP6C, RSRC2, DHCR7, BLM, DCAF16, RGL1, TRMT10A,
RAD54B, JAM3, HYCC2, NAAA, FHAD1, TANGO2, C1orf50, NME6, RRAGA, SAXO6, AMACR, SUGT1, ANO8, COPS2, LNPK, RFWD3, TMEM160, ZHX2, HHEX, LRRC27, CRELD2, SDC2, SPHK2, NEK7, GPHRB,
ELP2, GID8, DNAI4, MKLN1, MSL1, CTBP2, TRIP10, KLHL2, TARBP1, BUD13, EIF2A, GLMP, RFESD, PRKD3, NEMP2, DOCK3, SLC26A6, TTF2, NPL, PITRM1, KIF11, PPP1R8, VMA22, RBAK-RBAKDN, VMP1,
NAA60, TMEM39A, SMPD1, ARFRP1, TMED1, ATP13A1, MTUS1, PPP3R1, KMT2E, LFNG, FNBP1L, HTRA1, TMEM43, IMPA1, LRBA, SLC25A3, TBCA, ITPR1, AGO3, PMM1, PDCD10, PIP5K1B, VSNL1, ATXN1L, LYRM4,
CRIPT, DHX57, TMEM11, LTA4H, FAM151B, CRHR1, ZDHHC23, OXLD1, GNG10, OSR2, HOXC9, USP25, SAAL1, VPS51, CASC3, NUDT10, ZBTB7A, PSAT1, C6orf52, HSD17B14, FOXP2, SLC1A4, CFAP58, GNPNAT1, TAX1BP3,
PRDX4, AGTRAP, RABAC1, SP4, ZNF540, MRPL2, ARHGAP31, CCDC14, DUSP3, RHBDD2, H2AC25, TJP3, TAF9, MTHFS, CMPK1, ZNF860, DIS3L2, CNOT9, GTF2E1, JAGN1, JPH1, KLHL7, STARD3NL, NDOR1, ERCC2,
MRPS23, TGFBR2, CFAP69, CERT1, HNRNPUL2-BSCL2, KDM2A, QRICH1, TMCC3, PATZ1, CLSTN1, AAR2, WDR35, RPS7, AZIN2, KDM3B, KIAA1586, PIGG, ZNF221, TMEM59, ZER1, CAMLG, PLCB4, RPS6KB1, TESK2, RPLP0,
C16orf95, PIM3, ZNF260, ABCC5, NID1, TIPE1, AMZ2, FAT4, CENPC, STPG2, GADD45A, CTTN, TRERF1, IGF2BP1, SMC5, PDXDC1, P2RY2, NSG2, CADPS2, MSRB3, ANO10, HADHA, FOXC1, IDH3B, EIF3B,
SRGAP3, PLEKHF2, NRM, IFRD2, HFM1, ABTB1, FAM156A, NTN1, FZD2, RASAL2, ZMYND12, JMJD7, ZIC3, EIF3K, ZNF843, LSM1, PPM1A, CDK18, RMI1, ZNF81, INPP5K, ELK3, APEH, TTC6, ZMYM4,
WDR74, TRAPPC14, TAF7, GLS, KCTD9, ULBP2, ARNT2, SPEF1, RSAD2, PCDH7, KAT6B, ESYT1, KPNA6, EIF4G2, BBOF1, FZD7, HARS1, ARHGDIA, ZSCAN9, KNL1, CCDC181, ZKSCAN3, AK1, NDUFB4, PPARGC1B,
FDXR, NUDT15, FEM1B, ELMO2, SVBP, CPNE5, EHD2, GLO1, SLC38A2, CHIC2, CELSR3, CROT, HDDC3, LIMK2, CNTD1, ZNF561, PPIC, PHTF2, ASDURF, NUDT18, ARSJ, NTAQ1, CERS6, PVALB, NT5C3A,
DEPDC1B, CCDC34, KCNMB4, STT3A, TRAPPC6A, BAX, STK38, CFAP299, FAM120AOS, FAM81A, HYI, EMC3, CLCC1, NGDN, MRI1, TCTN1, RDM1, RFXANK, PHOSPHO2, MBD4, RAC1, TMEM250, SMIM10, NRG2, REXO4,
MAP3K3, MET, LRFN4, C17orf100, ZNF589, PUS3, NAA15, FAM162A, ZNF440, NF1, DBF4B, BTBD9, APC, MCFD2, LAS1L, IGSF8, AFG2B, PPP3CB, UQCRQ, LSM14B, THOC6, TUBB2A, FAM78A, PIERCE2, UBR4,
SRI, ISG15, SEMA3B, IL18R1, GTF3C2, POMGNT2, EIF4G1, CPNE8, GPR3, SMIM15, PROKR1, DUSP6, TTLL7, ATM, ACAA1, SEL1L, ZCCHC17, ADRA2C, TBC1D4, BRIX1, TDRD3, ZNF48, SAT2, NACC1, LBH,
CSNK1A1, EXOC2, HIC1, UBQLN4, BTAF1, KCTD20, COMMD3-BMI1, ZNF816, PRDM16, CIAO2A, TUBA4A, SYNGR1, LNX2, POLM, OSGEP, EMX1, PIBF1, IFT70A, ARL4A, HCFC1R1, IDI1, TMEM158, UXS1, CSDE1, IVNS1ABP,
RAB2A, NPTX2, ZNF177, CGGBP1, JMJD4, BLZF1, POLA1, PLA2G15, RRAGD, NDUFAF2, RITA1, RBBP5, CLYBL, RPS11, ZNF408, SMAP1, B3GALT4, GOLGB1, KRTCAP2, SMARCAD1, NEIL2, GATAD1, RUSC1, MICALL2, CCDC47,
KBTBD3, C5orf24, SGSM3, LRSAM1, LRP10, MTR, LAMC1, UNG, TUT7, PMS2, ZSCAN32, HS3ST5, BOLA1, HEXB, PLXNB2, UBAP1, CYB561D2, MED4, IRX3, WBP11, RNF6, VIPR1, ARPC4-TTLL3, RBIS, COMMD6,
TBCB, PSMC3IP, EDF1, FMNL2, AJUBA, RUSC2, PRPF8, TTL, B4GAT1, GLDC, ERLIN1, FASN, HNRNPDL, KIF17, PHF12, MLEC, LAMTOR4, CA11, ZNF84, RNF146, SELENOF, DNAJC13, IQGAP1, OTUD1, CPLANE2,
ADCK5, XPO7, EXOSC4, AP5M1, ARSA, MTFR1, CCNI2, KANSL2, KATNAL1, AMPD3, CCDC125, CAB39L, NSMCE4A, PTPRU, RNF208, ZDHHC9, OTULINL, ORAI1, HPRT1, TM9SF4, WNK1, SMIM10L2B, TMEM175, SNX18, SPATA1,
CTDSP1, ELP6, GRIK4, EWSR1, NUFIP2, TIMM21, TMEM39B, POFUT1, MYORG, CUX2, NSD2, PDCL, PPP1CB, CIC, MTFMT, NDUFB6, SPICE1, FNBP4, ZNF219, SPC24, FAM120B, THOC2, RNF11, GIPC1, MICALL1,
CUL3, TRNP1, ERRFI1, PEX1, BICD2, AP3M1, ROCK1, STAT1, CHMP2B, LCA5, RAB5B, ZNF282, NTPCR, UTP6, RPL23A, SGK3, SUPV3L1, FAM91A1, GALC, CLK1, RAB18, CACNA2D1, FOXN2, CRTAP, UBXN1,
AGA, THAP1, TBC1D2, TATDN2, JUP, SPSB4, YJU2, NT5DC1, NFRKB, YWHAZ, SMYD3, CFAP36, HSPA14, ZNF507, CBX1, TARS1, UBE3C, OSBPL2, SAMD5, TIGD1, FBXO33, FAM228B, MYO10, CDON, CCNF,
SMU1, GSTO2, EVC, REV3L, ROBO2, CPAP, IGSF9, DOCK7, CENPBD1P, VMA12, ENO2, LSM12, ACAP2, TBC1D23, DGAT1, TP53INP2, FNTB, BRD2, FAR2, SH3BP5, CCDC102B, NDUFS7, ZNF511, EEFSEC, ADAMTS1,
PDSS2, DIAPH2, METAP1, TMCO4, SLC25A44, BMAL1, RAB24, GAA, TRMT2A, SLC2A1, SPATA24, RSBN1, MAGI3, SLC52A2, PLK3, GAS1, N4BP2, PCYOX1L, TRIM41, LDLR, RELCH, CORO1A, ESS2, H2AZ1, MRPS5,
EDRF1, ZNF224, ANTXRL, USP18, GNG7, ATRX, LMCD1, PACSIN3, ZNF829, LTBP1, FOXC2, SERINC5, PPTC7, TRIM44, ZNF584, DNAJC21, MAP3K21, POLR1A, KLF10, SMARCA4, GPR148, DCTN6, MOB1B, STMND1, MRPL1,
ODAD4, LARP4B, RCN2, KCTD17, NME2, DDX47, SF3B5, ARPP19, TONSL, PLK2, ZNF264, TOLLIP, WDR20, TIMM23B, HUS1, E2F1, NPRL2, ALDOC, NDST2, NEU1, SGO1, TAMM41, CDS1, DAGLB, APOOL,
PDK1, DGKA, ERCC1, TFDP1, OGFOD2, CCDC38, NLGN2, IFNAR1, FRAS1, RPL38, WARS1, PUS7L, ZNF766, ABHD1, DYRK1A, PLCXD2, DHODH, APC2, ACAD8, RDH10, HDAC6, RRP8, TOR2A, DNASE2, PARP1,
TFAM, GGT7, PIH1D2, TRIM68, DERA, AGPAT3, UPK3BL1, ROBO3, TLCD1, DEPDC7, PGCKA1, ZNF44, NPIPB2, CTNNAL1, ANKRD11, SUSD1, RMND5B, LRIG1, LPCAT3, KIAA1191, ATAD2, TIGD5, NPW, RBP5, GRWD1,
ILF2, TBK1, KLHL25, PANK1, SLC9A7, DIPK1A, TESK1, ZNF148, KHK, MPC1, PSENEN, MACO1, CEP55, EEF2, TBC1D13, MLLT3, TUT4, COQ8A, GTF3C1, CIART, PEX12, ACY1, RGCC, GCDH, CENPU,
SHISA5, POLR3F, NDUFA9, HELT, TIPRL, IDS, ZNF114, PLAGL1, PDHA1, VSTM2A, SCNM1, HYOU1, RBFOX2, KDM5A, CACTIN, EFHC1, MLF1, ABHD4, IMPDH2, AVL9, PCNA, PPM1G, TXN2, TMIE, TRIM33,
FGF2, MTHFSD, ATR, ZNF517, RBM12, ZHX1-C8orf76, MAP3K1, DYNLL2, ARL10, SPATA6, PHF1, NDUFS1, MEGF8, ADAMTS17, ZNF280C, SECISBP2, SIX1, QTMAN, TRAPPC5, TAOK3, ENPP3, AVEN, RPAP2, FERRY3, ZC3H8,
ZNF830, PRR5-ARHGAP8, C17orf75, ZNF106, HOOK3, ZNF470, WASF2, PAX1, PKM, LENG8, NBEAL1, NCEH1, ARHGAP32, RPS20, WDTC1, GART, CCDC13, QTRT1, HSPBAP1, IRAK2, MCU, ATG14, ITGB3BP, BMF, MRPL40,
GAS2L3, RNFT1, ULK3, MRPS28, FDFT1, B4GALT5, PRELID3A, SLC30A7, HSPG2, ELMOD2, GMFB, ABLIM2, EDEM1, CENPH, KCNJ4, RTN4, MARCHF8, EML6, SCLY, NPDC1, LINGO1, TRMT1, EXOSC5, LDHC, LIN52,
PRPF31, CEP57L1, CCDC22, CEP170, UBE2L5, JRKL, HMGB3, OVOL2, TRIB2, CDCA7, SIX4, SDHAF1, GHITM, INSIG2, ATP5MC3, JADE1, MARCHF4, MORC4, SMURF1, MOGS, IFT172, HACD1, KCMF1, TENM4, COX17,
MANF, SRSF5, SRSF7, UBR2, ALX1, CHMP2A, ANLN, NPC1, UBA1, PGAP4, HMBS, PIGN, TENT2, IWS1, SDC1, ZNF530, WDHD1, RAB28, ITGAV, CCDC83, UNC50, DPF2, ARPC3, SMG8, VAMP4,
PRR7, CRBN, SLC26A2, YRDC, WAPL, KLHL17, SUDS3, UNC79, CDC5L, PEPD, DHRS7B, ZDHHC4, ZNF599, IDH1, COL6A1, GAREM1, SCRIB, DGAT2, MELTF, ASAH1, POMK, IGSF9B, NRP1, ARHGEF12, CCAR2,
SYF2, CLPB, CLSTN2, ZNF384, RBM4B, RAB40B, ARID4A, SGF29, ZNF736, EPHA7, CD8A, STK32C, BCL2L11, TMEM41B, SURF1, SMO, ACTL6A, ZNF568, FOXO6, TCERG1, DDX25, COX16, PPP2R3B, PPP2R5B, PTPN23,
ZNF345, MTERF4, RAP1B, CEP350, ARL1, LRRC59, MAP3K13, RIC8A, MTRFR, CHMP1B, TIMM17A, HIGD2A, C5orf63, PXMP4, PAQR5, SDHAF4, CAMK2N1, MRPL52, CFAP410, RAPGEF6, BCL11B, VEPH1, CTDSPL, ODC1, ARHGEF3,
CNN2, EEF1E1, CAPN15, KCTD7, PHKG2, TMEM186, ATP7B, RPL36, DERL3, ETFBKMT, MTERF3, FYCO1, UBE2D4, SNX3, OTUD6B, RPRD1B, ARID1A, ALMS1, UBR1, USP4, TBKBP1, KATNAL2, HMGB1, SETD1B, RWDD2B,
TMX1, AKR1A1, TPP2, CHST2, RNF181, ZBTB4, MAN2C1, CTSH, CUL7, PINX1, TBC1D17, RAD51B, ZBTB32, USP8, EXO5, SET, RAD51AP2, ZNF419, RPS23, CENPA, PGLS, ITGA7, WDR3, DNMT3A, FLT4,
DTD2, SLC7A2, ACHE, DTWD2, WNT7A, RBX1, PKD1, SERAC1, SLC10A3, PM20D2, CEMP1, PDZD9, VGLL4, ZSCAN12, UACA, NEURL4, PTBP1, BKGD, TENM3, ODF2, FLOT1, ABCD4, UBXN6, REX1BD, PPP1R37,
PRKAR2A, CAPRIN1, TMEM44, BIN1, SRM, SMC1A, DNMT1, SUGCT, CYP2R1, WDCP, STX4, REXO1, ZMYM2, SLC39A3, DCP1B, CEP162, LRRFIP2, HNRNPH2, ZC3H12C, SNAPC3, HSD17B6, GFM2, PLS3, WDR31, COX15,
ZNF714, TMEM62, NECAB3, IRF1, C18orf54, DDX24, MON2, POLR2I, MAN1A2, ASB7, INCA1, INTS14, RFT1, GUF1, RPP38, MIS12, CDC42EP4, UFM1, ZDHHC5, TIGD3, SP2, PACRGL, TBL2, GDPGP1, TNNC2,
POLR1G, NCOR2, TMEM131L, PLA2G6, ZNF841, FRMD5, DAGLA, CCDC177, TTC32, THAP8, VAMP8, WDR4, TENT4A, SNX2, PSMD13, FRMD4B, FBXO42, WHRN, ZNF611, TRNT1, FGF5, EFNB3, ITM2C, GLRX3, XXYLT1,
SKP1, DNAJC11, SLC44A1, MAPK1, OLIG1, LURAP1, TKT, ARPC1A, DPY30, MOV10L1, FHIP1B, RPRML, TRIM23, SLC25A13, SERINC3, CS, VTI1A, MIB1, PARD3, RWDD1, TFCP2L1, SH2D7, EIF3A, PXT1, TXNDC5,
TTC31, C2orf15, CCDC15, DLST, TSPAN19, SAYSD1, GFM1, EPHA3, BHLHA9, CDC42BPG, CAPN12, NKRF, FBXW8, FYRD1, AK3, FAM53B, ZNF12, COPZ1, UBP1, AP1M1, GTPBP3, CRABP2, VANGL1, CFAP52, CBLL1,
JTB, LRWD1, ZNF711, PAPOLA, BLOC1S5, NDUFV1, FTSJ1, SLC4A4, CLK4, NFASC, NKX2-1, ICAM5, NUB1, COL13A1, CTDSPL2, HSBP1L1, IL17RC, ALKAL1, ELF1, SCAI, CADM1, TUBB4B, RIOK1, QRFPR, TRAFD1,
TINCR, ADGRE3, CHP1, TLK1, CNTRL, BAHCC1, PIAS3, YTHDF1, ZNF16, FIGN, MOB3C, AQR, LRRC36, RGS2, LEMD2, NKIRAS1, CDR2L, DPH7, TMEM68, HHIP, SHBG, BMAL2, PLEKHB2, FASTKD4, SLC35E1,
ANKRD13D, ARHGAP29, PRR4, DYNC1I1, TAF13, FMO5, MYL12B, MYO18A, KCNG3, MYD88, PPIB, CDKN2B, GLG1, TWIST1, LEO1, NCSTN, PDE5A, ARMC1, PSMF1, SLC35C1, GADD45G, HNRNPH1, PSMB5, INTU, RNF207,
ACOX1, MGME1, ISY1, DEMA1, SDF2, MRPL9, KDELR2, FOXA3, LIN7B, ZFYVE1, KAT2B, AHCTF1, DSCC1, TADA1, C15orf61, TMEM60, TCF3, SUPT6H, DHX36, ST20, H2AC21, FAM117A, SPATA7, DNAI3, CDK5RAP3,
TMEM209, IL6R, SAMM50, AURKA, PET100, GMPPA, TMEM9B, ATP5PF, NUBP1, GADD45B, SLC35D3, JADE3, RBM18, CCDC107, CLINT1, RABL2B, LARS2, TZMP1, NOP53, SMIM29, KIF27, NUF2, CALM3, LHX2, ZNF343,
SLC25A45, TPD52L2, PIK3R4, TFEB, TRAPPC13, ARPC2, DCK, MRPS15, EIF2AK2, THSD7A, SYCE3, ZNF488, RTN1, PRSS27, PDHX, NUCB2, TTC13, PHF3, DMAC2, NDUFB7, CDC42, AASDH, POC1B, UFSP2, FBXO5,
ENPP5, WRAP53, VIM, PCCA, SKIC2, IQCB1, WDR53, ERF, CCPG1, NCDN, HJURP, COPA, COL4A5, HSPA9, RANBP17, ACCS, MDP1, MZT2A, ZFAND3, GALT, MRPL13, SLC39A6, SP1, IGF2BP3, VPS26C,
RECQL4, ENGASE, RAVER2, CREB3, MANEAL, CCP110, CARINH, SEC14L5, GTPBP6, PIH1D1, SLC35E2B, TSPYL4, SLC35G6, PEX11G, ATP8B2, TBC1D9B, SGO2, TRIQK, IP6K1, UQCR10, CDC42EP1, DENND10, DRC10, APIP, SNX30,
USP27X, MIA3, TLN1, HS6ST1, ZBTB41, IFNGR1, TLL2, TNFSF12, INO80E, DENND6A, BCL2L12, CNRIP1, B4GALNT1, MYO7A, ARF1, RAB39B, HNRNPLL, DLL3, NXT1, STIL, LHFPL6, KLHL24, MAP1B, SLC35A5, MTHFD1,
ZNF571, SAMD12, CNNM4, GID4, TNKS, C4orf36, SPATA33, ZNRF2, BET1, SETD9, SNCB, UBXN2B, FAF2, PXMP2, PKIG, BMP2K, SMPD3, VCP, PARD6A, SMCHD1, ZNF586, RAB21, TSSC4, MRPL51, ACAT1,
ZNF629, NKAIN4, RABL6, HNRNPL, ANKRD18A, PPIH, TRIM52, KLF6, TSPAN9, MAK16, ADORA2A, TESC, TMA16, LRPAP1, ZNFX1, MRE11, RALGAPA1, TPRG1L, SBNO2, RFX1, DNAJB14, DET1, POMP, DRC8, TSEN2,
CES2, ZFYVE16, SEC22C, TES, DNAJB2, PAQR3, OLFM2, POLL, RFNG, REPS2, TANGO6, TMEM242, FTL, CCDC160, CCNL2, HEBP2, SNAI3, TACR1, MYNN, RRP15, C8orf82, CRY2, ITFG1, PARP16, SIRT2,
SFT2D3, SRF, YLPM1, MAPT, PLAA, RGMB, FAM3A, ATRIP, ZFR, ZIC5, AP2A1, RBM19, DAB1, NEK2, ARHGEF25, ODAD2, STXBP2, TRIP11, SUFU, ZFP37, AKIP1, IKZF3, ATG9A, ACTR1B, THRAP3,
DELE1, H2BC11, BRPF1, SIGIRR, CLN5, GFOD1, TSNAX, NRDE2, CORO2B, GTF2F2, TLE1, AP4M1, MYOF, EPSTI1, SIRT5, DACT3, SLC35F2, TTC14, ZSCAN22, SH2D3C, ATL1, SERINC1, BCR, SHPRH, PPP2R2D,
MEAF6, WBP4, RPL15, PCBP1, ERGIC1, ATL2, ARHGEF9, ZNF787, KLHL11, ZCCHC14, RBMS1, HUNK, EIF5, CLCN5, PTGR3, MCM2, CIAPIN1, HIPK1, ACP1, PSMC2, CALU, NACA, RABIF, FASTKD5, MRPL28,
L3MBTL2, ARMH3, ERMP1, BHLHE40, BLVRA, MAN2B2, DNAAF4, CCDC117, GPS2, SPG11, RPS6KB2, IFFO1, ANKRD46, BTF3, TLCD4-RWDD3, BMPR1B, VAX2, RGS7, ELAPOR2, CATSPERD, DMAC2L, TFIP11, DLG4, SYT17, ATF2,
CDCA8, KBTBD7, SYPL1, ZWILCH, YIF1A, STX18, CMBL, DZIP1, KDM4B, ZNF266, SNX1, NOP16, DYNC2H1, RPL18, ZBTB37, PALM2AKAP2, GRPEL2, GEMIN6, NAA10, WDR77, TAX1BP1, OAZ3, GOLGA4, TSPAN15, COPS3,
CFAP184, PSEN2, EPC2, ACKR2, SHLD2, DNAH2, EVA1C, MVD, VSIG10, SKI, DNAJC25-GNG10, CEBPA, HMGB2, FNBP1, FXR2, SNX29, CDK8, MSI2, MYO5C, E2F7, FAM13A, GDPD1, PSIP1, LCMT2, CECR2,
PSTPIP2, COMMD8, PIGB, KCTD11, SPAST, EMC10, NUDT16L1, RPS6KL1, HACD3, CHMP1A, SRSF3, SMYD5, ACTR2, QKI, INKA1, ZNF581, MAP9, ACTB, CSPG4, ARL16, ALG6, NOXA1, TOP2A, UTP3, NSA2,
PPM1J, CAAP1, VGLL3, AMD1, CCDC163, WDPCP, TWNK, BET1L, ZNF248, PPP1R14C, LIAS, SRSF6, KPNB1, DTWD1, TNPO2, POLD2, TMEM120A, SELENOK, RAD54L, BARX2, MAP1A, SPPL3, REXO2, ATP5MJ, LDLRAD3,
ZCWPW1, PSEN1, HMGCLL1, CARF, ARHGAP28, MIER2, NDUFB8, ATP10D, LOC112694756, CYTH3, ATP6V1F, BRD8, PUM1, AFTPH, CAT, PRKRIP1, DRAM2, FNIP2, MRPS12, DEPDC5, UPP2, RASL10B, C6orf62, PRMT5, PSMB6,
AKIRIN2, FOXN3, C11orf96, SSNA1, LRIG2, CPSF3, KBTBD6, SMDT1, PPP1R35, NUP214, ADAM19, CIRBP, AP2A2, BIK, SAMD4A, ATF1, L3MBTL1, GPRIN1, GOLGA5, KRABD2, STAP2, SUPT3H, SPTAN1, ZNF212, TXNDC12,
ADRM1, PAM, TERF2, GAS7, TRAF1, TNRC6C, ZNF548, STAU1, FRMPD1, ADAT2, BRMS1, RGMA, SKIDA1, FYTTD1, RAB3A, ERCC3, KYAT1, TCF7L1, KBTBD2, FBXW9, WDR18, ABHD11, UBL4A, ZYX, PDCD6,
DLC1, MAGI1, TMEM134, NUP43, CCDC51, FARS2, C2orf92, TOMM40, UTP20, CELSR1, DPM3, C2CD3, CIAO2B, F11R, SNX24, RIBC2, LCLAT1, BRAP, KIF9, HPS5, STK36, NIPSNAP1, DCAF1, ABCA3, SLC17A5,
CCDC30, CHST15, PNPO, ZPR1, NRIP3, NRBF2, MADCAM1, CEP15, GCH1, POLR2F, USP12, SEC61B, NCAPG, CSNK2A1, CEP19, CLCN2, SEZ6, NAALADL2, TP53, SRRM5, MRPL42, APPBP2, NCOA3, PUS7, PLBD2,
CAMTA1, GPR160, RSPH6A, UBE2L6, SYN1, ZNF197, SPA17, HESX1, COPS7A, ZNF10, KLHL26, ERG28, GRK4, PPP1R9B, ZBTB21, HAUS4, MMS19, RCOR1, MBLAC2, DOCK4, FBXW2, SLC25A36, IDH3G, ZNF280B, EDA,
IRS2, ATXN2, EIF1AX, CEBPG, PBDC1, PPP6R3, NMUR1, DPH3, FDX1, HEBP1, VPS26A, UAP1, RPP40, BFSP1, CHD6, SSR2, CNTLN, CFAP20, LCP1, RIOX2, YDJC, HEXIM1, G2E3, DCUN1D2, SHMT1,
ELOVL5, TRAF4, PAFAH2, AXIN2, POLR2B, SLC7A6OS, SMIM10L1, C1D, HS2ST1, LRRC28, KANK3, PCNT, TTYH3, SLF2, SNRPB, NANP, GLTP, B2M, YWHAB, KLHL22, STAMBP, CNIH1, TAS2R14, RBM27, VPS4B,
KIF22, TRUB1, NFKBIA, OTUD4, PIK3C2A, MORN2, RSPH4A, SCAPER, SLK, CLVS2, MSX2, ZNF823, YWHAQ, NUP107, FANCD2, SPOCK1, SS18L2, CRADD, ZNF615, CFAP263, PAK1IP1, ADAMTS19, TMEM141, DDX19A, ZNF133,
IGSF3, PEX6, CYB561, PTPMT1, ZNF687, ZNF500, HOXA5, SLC25A38, KCTD19, UCP2, OXNAD1, POMT2, NNT, SYNJ2BP, PEF1, EIF3F, CLPTM1L, NAPG, COMMD4, CDKN3, SETD3, TBCC, COL4A3, PHIP, CHM,
NELFB, NT5DC2, NOL11, PPP6R2, GTF3C3, CAMSAP3, RSL1D1, EIF2AK4, RBM48, PWWP2A, PRR5L, TBC1D22A, LYAR, DCLRE1B, STARD7, PDLIM7, PPP2CA, CHD1, SAMHD1, ZNF398, SHTN1, BOD1L1, RELL2, TAF6L, RALGPS2,
FAM133B, INTS4, H2BC15, PRR12, SPATA20, SLC19A2, TIMM44, TUFM, SS18, DHRS3, CDADC1, ERI1, CFAP54, FOXJ2, RTKN2, PSMG1, PGGT1B, DNAJB1, HSBP1, MIER1, DGCR2, USF3, ATG16L1, RASA2, CSPP1,
KCNK1, SAMD10, POLE, MRPS18C, NUP88, POU3F1, EXPH5, GIGYF1, NDUFA12, LMTK2, UCK2, POLR2L, SLX4, GTF2A2, SLC9A8, SYNJ2BP-COX16, ATOH1, SERPINI1, ANKLE2, FOXK2, WASL, RTN3, ERBB3, JPT2, PTCD2,
DOHH, CD40, RPS8, APPL2, CMAS, MORF4L2, CCT8, MICOS13, MROH8, GIGYF2, TM7SF3, AK9, MAFB, DCLRE1A, MBNL3, CACNA2D3, CXCL12, FBXO31, CCDC167, ZNF414, WDR48, SRFBP1, MSL2, GPRC5B, IST1,
SCPEP1, ZFP28, SDE2, TCF24, SMOC1, PPP1R16A, RELT, VAV3, RUVBL2, PGAM1, RPL28, ABHD14B, CENPM, TMTC4, IRAK1BP1, C8orf44, SDK2, BICC1, NOAZFP, MTFR2, ZNF695, EMC2, GSTP1, ACTN2, TOMM22,
B4GALT7, FAM177A1, USB1, PFKFB1, RMND1, CDC42EP2, NUDT11, INIP, DAAM1, PIDD1, TRIM47, ZNF17, CCDC138, ZBTB24, SLC24A1, RNF157, COXFA4L3, PKNOX1, MED30, THAP9, ZNF519, ANKRD37, ARPC1B, RBM26, DCAF13,
MPHOSPH8, KMT5B, GLI1, TUFT1, GATM, MRPS10, ZNF286A, WEE1, EDN1, ATAD3B, INA, PODXL2, TMEM38A, PCTP, VKORC1, MEN1, ARFGAP1, MSH2, POM121, EMP3, INTS2, TGIF2-RAB5IF, GHDC, ACTL6B, MED21,
MAGEF1, LPAR3, ERCC6L, ATL3, ITSN1, NOL10, CREM, TRMT44, PSMB1, SLC25A15, CLNS1A, D2HGDH, SMG5, PRIM2, ZDHHC3, ANKRD31, PIAS1, MBTPS2, PTGES2, C8orf76, DDX18, TP53INP1, GDPD5, MED7, NSMAF,
GPR137B, SHC4, TK2, FKBP2, TRIM8, NAP1L4, CSTF2, ZNF563, VDAC3, PIGS, MRPS24, THOC5, TMEM231, TWF1, NIN, DSN1, ARPIN, ZW10, ZNF674, ZNF441, FAM50B, SIRT3, YKT6, ATXN1, EEF1AKMT2,
MRPS26, PATL2, PRMT3, SETMAR, ZNF585B, COQ10B, CLTCL1, MAGI2, CNOT11, TMEM86A, PEX39, CEP63, OLIG2, RAB27A, ZNF587, TULP4, ADISSP, MTMR3, TMEM259, ZNF57, NID2, MISFA, ANO5, SBNO1, PPIE,
E2F5, ACAD9, C2orf42, HSPA5, ALX4, AREL1, FRS2, PKN2, GFY, ARL14EP, NSL1, RDH14, CDCA7L, RCBTB1, STAM2, PDHB, PSMD4, PBX4, BCAR1, MTAP, MTCH2, SCRT1, SUPT16H, POM121C, AARSD1,
PIGZ, COX7A2, NPM1, DENND2A, PRKACB, PNMA8A, THAP5, MBOAT2, DLX2, UBOX5, CCNK, SARAF, MFGE8, CPT2, GPR21, CAMK1, TSNARE1, GSK3B, SART3, MYL6, SLC3A2, TUBD1, ARRDC3, SCAMP1, CHMP3,
MBD2, ZNF620, CCT6B, MKRN1, CH25H, CXCR4, TMEM131, DNMT3B, MCM4, YJU2B, WT1, NPAS1, PRR16, MKRN2, DDRGK1, VPS8, MNT, RNF167, POMT1, TRIM67, ANP32B, ALG12, FLRT3, DIP2B, ABCA7
